# ZNF704

Organism: Homo sapiens
Source: miEAA, NPInter mature

microRNAs (29):
- hsa-miR-4319
- hsa-miR-149-3p
- hsa-miR-152-3p
- hsa-miR-130a-3p
- hsa-miR-4295
- hsa-miR-301b-3p
- hsa-miR-199b-3p
- hsa-miR-4262
- hsa-miR-6504-5p
- hsa-miR-199a-3p
- hsa-miR-144-3p
- hsa-miR-125a-3p
- hsa-miR-543
- hsa-miR-130b-3p
- hsa-miR-31-3p
- hsa-miR-181a-3p
- hsa-miR-181c-3p
- hsa-miR-148a-3p
- hsa-miR-301a-3p
- hsa-miR-148b-3p
- hsa-miR-181b-5p
- hsa-miR-101-3p
- hsa-miR-3666
- hsa-miR-454-3p
- hsa-miR-125b-1-3p
- hsa-miR-582-3p
- hsa-miR-744-3p
- hsa-miR-181d-5p
- hsa-miR-3064-5p
